# HP_INCREASED_TOTAL_LEUKOCYTE_COUNT

Organism: Homo sapiens
Source: MSigDB 2026.2.Hs, Human Phenotype Ontology

Increased total leukocyte count. An abnormal increase in the number of leukocytes in the blood. [https://orcid.org/0000-0002-0736-9199]

Members (110):
SF3B1 RAG1 HMOX1 TBK1 GATA1 BCR SUPT7L CTRC SH2B3 CHD7 IL27RA CASR RARA TLR3 PKHD1 NLRP12 STAT5B NR3C1 ANKRD26 KIT IFNGR1 OTULIN TNFRSF1A OAS1 SHARPIN
HBB USP48 ZBTB16 CBL IFNG ARPC5 PRKAR1A LACC1 ZPR1 IL36RN AP1S3 ASXL1 CPA1 LPIN2 MVK ADA2 TBL1XR1 STAT3 PRSS1 TET2 MPL IL37 NLRP3 PIK3CD RBCK1
TRAF3 IRF2BP2 ATRX CYP27B1 TGFB1 ADA RAC2 PSMB10 CALR NUMA1 UNC93B1 RAG2 NUDCD3 REL DCLRE1C FIP1L1 DOCK11 G6PD PML PRSS2 PSMB9 TRPV6 STAT2 ITGB2 RBM8A
WAS IKZF2 HMGCL ABL1 TTC7A NBN RUNX1 LYN PTPN6 TICAM1 SLC35C1 ACAT1 BCOR JAK2 USP8 OSTM1 CASK IKBKG BRAF NPM1 MEFV SRSF2 TP53 RMRP NABP1
LIG4 IL7R AGR2 MICU1 CYP2R1 IL2RG CDH23 SALL4 FERMT3 GATA2

Exact source: HP:0001974
